Gene set: nervous system morphology variant
Species: Caenorhabditis elegans
Database: WormEnrichr library Phenotype AutoRIF Predicted zscore
Set type: genes predicted for the term from their co-expression with genes already linked to it

Genes (200):
Y75B8A.6, hda-4, C34F6.10, clec-78, nlr-1, zfh-2, unc-73, unc-53, rrc-1, ptp-3, F46H5.4, ddr-2, cla-1, lin-17, nsy-1, lam-2, gei-8, hif-1, mig-15, H11E01.3, vab-10, cbp-1, uig-1, syd-2, lin-59,
ctbp-1, magi-1, lrk-1, gldi-9, F39C12.1, cdh-3, tag-278, fmil-1, gogo-1, rig-3, lrp-2, unc-6, syd-1, unc-104, twk-2, ldb-1, unc-51, grdn-1, F32B5.7, unc-13, C06B8.7, jac-1, daf-3, tub-2, tba-5,
zoo-1, gbb-1, ctn-1, F25F8.1, lin-14, Y39G10AR.11, miz-1, rbc-1, sad-1, Y64G10A.7, frm-3, C11E4.6, myrf-2, F10E7.9, apa-2, egl-8, sma-1, slo-1, F54E4.3, rhgf-1, sax-3, che-3, unc-79, ttyh-1, din-1,
unc-80, attf-4, hlb-1, unc-82, unc-70, ebax-1, tpa-1, Y43F8C.3, fmi-1, unc-18, rig-1, cpna-5, fln-2, klp-4, stn-1, rsf-1, gpa-7, dre-1, bug-1, max-1, inx-1, che-12, slt-1, ten-1, unc-44,
rpm-1, egl-30, unc-10, jmjd-3.1, ptp-1, rga-9, K05F1.6, mpz-1, F28E10.1, unc-68, F26F12.3, ZK287.1, cdh-1, F33G12.6, sma-9, scd-1, ajm-1, lad-2, syg-1, kpc-1, atgp-1, unc-41, toca-1, bam-2, ddr-1,
T23F2.2, jnk-1, tln-1, cfi-1, dip-2, ptrn-1, dep-1, Y73F8A.5, mig-10, chd-7, alg-1, chd-3, B0198.3, egl-10, toe-4, jph-1, plx-2, unc-33, mig-39, zag-1, pitp-1, wdr-62, dpy-21, wdfy-3, W03G11.4,
crb-1, frm-5.1, unc-83, lrch-1, nrx-1, ccb-1, unc-36, mig-6, ncx-3, mig-38, sup-37, dys-1, F54C8.6, spc-1, elks-1, lev-10, dnbp-1, mapk-15, unc-2, qui-1, acy-1, K09F5.6, klc-2, egl-19, egl-2,
rgs-6, dgk-1, F10G8.8, ZK265.7, T28D6.4, ephx-1, set-19, cst-2, tmc-1, unc-16, nhr-3, let-805, cdh-9, spv-1, plc-1, shn-1, syg-2, dlg-1, aex-3, Y67D8C.9, exc-7, ncam-1, igcm-1, madd-2, C02B10.3
